Organism: Homo sapiens
Source: Enrichr library DisGeNET
Set type: genes associated with a disease
Resource: https://www.disgenet.org

Genes (26):
ANKRD11, CHRNA1, CHRND, CHRNG, CPLX1, CTBP1, FGFRL1, FKRP, GDF5, GPC3, GPC4, HGD, LETM1, MYH3, NOTCH3, NSD2, PTCH1, PTCH2, PUF60, ROR2, SIX6, SMAD4, SOX2, SOX5, SUFU,
TBX6

Gene list: Fused vertebrae
